reproductive system development (GO:0061458)
Homo sapiens, miEAA, GO Annotations indirect mature

microRNAs (6):
hsa-miR-376a-3p, hsa-miR-3166, hsa-miR-4715-3p, hsa-miR-3919, hsa-miR-642b-3p, hsa-miR-642a-3p
